Organism: Homo sapiens
Source: ChEA3 tissue library, prostate
Content: genes co-expressed with the factor in samples of this tissue

Co-expressed genes (300):
TSKS, DEFB124, PSD, SEL1L2, CIDEA, CTD-2587H24.4, CES5A, HAND1, BIRC7, RP11-578F21.6, XPNPEP2, CTD-2026G22.1, FABP4, PPP1R14A, LGALS12, SLC5A7, AC002985.3, SLC39A12, HAS1, SNCG, CTD-2528L19.4, EGFL6, CHURC1-FNTB, IL13, KRT83,
RP5-874C20.8, BTBD16, SLN, RP3-369A17.6, CEACAM21, COX7A1, FXYD6-FXYD2, NT5C3AP1, CASR, S100A6, SPINK4, CES1P1, SNX31, VIP, TBX20, AURKC, ANGPTL5, GSTM1, HCST, MROH2A, RIT2, TH, WDR49, SYN1, BCO1,
GLT1D1, RP11-244E17.1, TNNI2, MAMSTR, SLC13A2, AOC4P, ARPC4-TTLL3, INMT-MINDY4, ZIM2, PTGS1, ART5, VASP, REM1, TNNT3, IGLV8-61, DYNC1I1, GFRA3, NR1H4, ATP13A4, TULP2, HSPA12B, CH17-224D4.2, CCDC178, RARRES2, PKD2L1,
PLAAT5, PIWIL4, SHD, EVPLL, PSME1, GNA14, PPP1R36, NYAP1, TSNAXIP1, CD81, CRB2, WASHC3, RSPO2, CSNK1A1P1, GAL3ST1, ZNF833P, MYO18B, SLC6A12, GAP43, KCNIP1, IL34, CLU, NPAS1, P2RX6, AC008074.1,
PKIG, RASGEF1C, CTC-260E6.2, SKAP1, TNNT2, SEZ6L, TOR1AIP1, BATF, RTN2, ZFYVE21, GEM, LGI4, SH3GL1P3, HS3ST6, TYROBP, CCDC69, TBX4, MYL6, IFFO1, RNF130, CPNE6, MYOZ1, THPO, RBP1, ARHGEF25,
NCAPH2, FHL1, COLEC10, TAC1, EBF3, ALG1L1P, ZNF846, ADCY8, AC084219.2, PDK2, NSMCE1, CTSF, HEPH, STX4, GRIN3B, ZHX1-C8orf76, ADGRB3, AC002310.11, PMF1-BGLAP, HPD, RAP1A, CD19, CATSPER3, NSMCE4A, DYRK4,
SLC2A8, CCDC61, SLC8A3, ODAD4, TDRD3, SYS1-DBNDD2, SCG5, DNAAF11, PTPRN, STMN2, EIF1, PRMT2, SMIM26, KCNJ12, DPEP2, DRC10, PKHD1L1, PMM1, ALKAL2, ABI3, SLC30A8, HOXB8, ZNF222, SLC26A10P, CYYR1,
MFGE8, FKBP7, RAB23, TRPA1, RAB3IL1, DNAAF19, LRRC23, SPAG7, BIVM-ERCC5, HLA-DRB1, PTPN5, GPR34, TCEA2, PRPH, TMEM255A, KIF25, IL11RA, KAT5, CES1, EGFL7, THYN1, OCEL1, GALNT15, PRIMPOL, TMEM219,
ZFP2, TLE5, TMEM176B, GFRA2, RUNDC3B, DES, LOC102724594, DBH, ZDHHC1, FOLR2, FAM149A, ZNF34, TAS2R14, PDE1A, MTMR14, RIBC1, TMEM132C, WDR25, C7, ASGR2, NIPSNAP3B, COL4A6, ATOX1, FXYD6, RNF122,
TBC1D10A, MCOLN1, AMPH, KCND1, CCDC102A, COX7A2, CUTC, PDCD1, PPP1R3F, GSTM4, CCM2L, DHRS12, CYP7B1, SLC35F1, CHRDL2, KCNN1, TRA2A, KLHL13, PPP1R12C, ZNF454, TRIM63, LCA5, HPGDS, BFSP1, PIP4P2,
HCFC1R1, HYI, RBM34, ANKRD31, PTPRA, EIF2D, TMEM258, CDO1, GALNT8, SRPK3, HTRA1, RP11-793H13.10, ARMCX1, KAT8, C3, REEP2, CCDC9, MARK4, CFAP36, RPL28, MSANTD3-TMEFF1, OPTN, LY86, PARP16, PLIN1,
CCDC198, U2AF1L4, FBXL5, SLC25A12, ING4, LARP7, RP11-343C2.11, DCTN2, ZNF143, DYM, MTA3, CCNI2, TREM2, MTCL3, ZCWPW1, GPX4, GRIK5, ZNF202, TGFB1I1, PGLS, CALCOCO2, TMEM59, HELQ, SAAL1, MAP7D1

Transcription factor: RHOXF1 (Rhox homeobox family member 1)
